# 'de novo' pyrimidine nucleobase biosynthetic process

Organism: Canis lupus familiaris
Source: Gene Ontology annotations
Aspect: biological process
Evidence codes: IBA biological aspect of ancestor; IEA electronic annotation

The chemical reactions and pathways resulting in the formation of pyrimidine nucleobases, 1,3-diazine, organic nitrogenous bases, beginning with the synthesis of a pyrimidine ring from simpler precursors.

Genes annotated directly (2):
- CAD (carbamoyl-phosphate synthetase 2, aspartate transcarbamylase, and dihydroorotase): involved in, IEA; IBA
- DHODH (dihydroorotate dehydrogenase (quinone)): involved in, IEA; IBA

Genes annotated directly: involved in, IEA (4):
CPS1, CMPK1, MTOR, UMPS

Identifier: GO:0006207
Synonyms: 'de novo' pyrimidine base anabolism; 'de novo' pyrimidine base biosynthesis; 'de novo' pyrimidine base biosynthetic process; 'de novo' pyrimidine base formation; 'de novo' pyrimidine base synthesis
Parent terms: is a pyrimidine nucleobase biosynthetic process
